# tibia

Organism: Drosophila melanogaster
Source: FlyBase phenotype annotations (phenotypic class, or the anatomical structure affected)

Fourth most proximal segment of the adult leg. It is located between the femur and the first tarsal segment. It has 10 rows of longitudinal mechanosensory bristles around the circumference.

Genes whose perturbation gives this phenotype (31):
- Tollo (tollo): Tollo<58> PMID:21158756; Tollo<59> PMID:21158756
- jing (jing): jing<unspecified> (somatic clone) PMID:16510782
- dachs (dachs): dachs<1>
- Dll (Distal-less): Dll<17> (proximal, somatic clone) PMID:9303541; Dll<7> PMID:2564639; Dll<7> PMID:28305718; 14 more
- Ser (Serrate): Ser<Bd-3> PMID:9310337; Ser<+r83k> PMID:9310337
- thl (thick legs): thl<1>
- TfAP-2 (Transcription factor AP-2): TfAP-2<15> PMID:17893729; TfAP-2<1215> PMID:17893729
- bwl (bow-legged): bwl<1>
- Lim1 (LIM homeobox 1): Lim1<R32.1> PMID:11076760; Lim1<R36.5> PMID:11076760; Lim1<R21.3> PMID:11076760; 9 more
- wg (wingless): wg<l-12> (heat sensitive) PMID:12114628
- fng (fringe): fng<13> (somatic clone) PMID:9806911; fng<13> (somatic clone) PMID:10357895
- Sb (Stubble): Sb<1> PMID:2015798; Sb<63b> PMID:2015798
- Antp (Antennapedia): Antp<25> (somatic clone) PMID:1974324
- fj (four-jointed): fj<3> PMID:7555705; fj<2> PMID:7555705
- grn (grain): grn<7J> (somatic clone) PMID:11044401; grn<SPJ9> (somatic clone) PMID:11044401; grn<7L> (somatic clone) PMID:11044401
- Abd-B (Abdominal B): Abd-B<unspecified> (cell autonomous, ectopic, somatic clone) PMID:11152632
- D (Dichaete): D<87> (somatic clone) PMID:10625538
- PhKgamma (Phosphorylase kinase gamma): PhKγ<e32> PMID:7808409; PhKγ<e57> PMID:7808409
- app (approximated): app<s>
- Med (Medea): Med<11> PMID:9502722; Med<15> PMID:9502722
- tar (tarry): tar<1>
- mor (moira): mor<1> (somatic clone) PMID:9256357; mor<4> (somatic clone) PMID:9256357; mor<2> (somatic clone) PMID:9256357
- hth (homothorax): hth<hs.PP> (heat sensitive) PMID:9450936; hth<100-1> PMID:16778079; hth<P1-K6-1> (somatic clone) PMID:9450936; 2 more
- btd (buttonhead): btd<XG> (somatic clone) PMID:27578786
- sgg (shaggy): sgg<M1-1> (somatic clone) PMID:9056781
- Su(H) (Suppressor of Hairless): Su(H)<2> (proximal, somatic clone) PMID:9806911
- klu (klumpfuss): klu<212lR51C> PMID:9272953; klu<G410> PMID:9272953
- dac (dachshund): dac<3> (somatic clone) PMID:11714676
- ftz-f1 (ftz transcription factor 1): ftz-f1<17> PMID:10078197
- N (Notch): N<55e11> (somatic clone) PMID:10357895; N<l1N-3> (proximal, somatic clone) PMID:9806911
- Mad (Mothers against dpp): Mad<apg> (heat sensitive)

Further genes annotated to more specific terms (14):
- dsh (dishevelled)
- en (engrailed)
- esc (extra sexcombs)
- Gug (Grunge)
- kis (kismet)
- l(2)05271b
- mfs(3)G (male female sterile G)
- Ras85D (Ras oncogene at 85D)
- RasGAP1 (Ras GTPase activating protein 1)
- S (Star)
- trx (trithorax)
- Ubx (Ultrabithorax)
- uex (unextended)
- vlc (vulcan)

Identifier: FBbt:00004642
Parent terms: is a segment of leg
Child terms with annotated genes: prothoracic tibia (11); mesothoracic tibia (13); metathoracic tibia (15)
